# glycogen storage disease VII

Organism: Xenopus tropicalis
Source: Alliance of Genome Resources disease annotations
Evidence codes: IEA electronic annotation

A glycogen storage disease that is characterized by exercise intolerance, muscle cramping, exertional myopathy, and compensated hemolysis and that has material basis in homozygous or compound heterozygous mutation in the PFKM gene, which encodes muscle phosphofructokinase, on chromosome 12q13.

Associated genes (2):
- pfkm (phosphofructokinase, muscle): implicated via orthology, IEA based on PFKM (Hsa), Pfkm (Mmu)
- hif1a (hypoxia inducible factor 1 subunit alpha): implicated via orthology, IEA based on Hif1a (Mmu)

Identifier: DOID:11721
Synonyms: glycogenosis 7; Glycogen storage disease 7; glycogen storage disease type VII; GSD7; GSD VII; muscle phosphofructokinase deficiencies
Parent terms: is a autosomal recessive disease; is a glycogen storage disease; is a muscular dystrophy
